Disease: congenital muscular dystrophy-dystroglycanopathy type A12
Species: Danio rerio
Database: Alliance of Genome Resources disease annotations
Description: A congenital muscular dystrophy-dystroglycanopathy type A that has material basis in homozygous or compound heterozygous mutation in POMK on 8p11.21.
Identifier: DOID:0111235
Synonyms: congenital muscular dystrophy-dystroglycanopathy with brain and eye anomalies type A12; MDDGA12; muscular dystrophy-dystroglycanopathy (congenital with brain and eye anomalies), type A, 12; Walker-Warburg syndrome or muscle-eye-brain disease, POMK-related
Parent terms: is a congenital muscular dystrophy-dystroglycanopathy type A
Evidence codes: IEA electronic annotation

Associated genes (1):
- pomk (protein O-mannose kinase): implicated via orthology, IEA based on POMK (Hsa)
